spermidine biosynthetic process
Nakaseomyces glabratus CBS 138, Gene Ontology annotations

The chemical reactions and pathways resulting in the formation of spermidine, N-(3-aminopropyl)-1,4-diaminobutane.

Identifier: GO:0008295
Synonyms: spermidine anabolism; spermidine biosynthesis; spermidine formation; spermidine synthesis
Parent terms: is a polyamine biosynthetic process; is a spermidine metabolic process
Aspect: biological process
Evidence codes: IEA electronic annotation

Genes annotated directly (1):
- SPE2 (adenosylmethionine decarboxylase SPE2): acts upstream of or within, IEA
